Set: FOXP1 (part 2 of 2)
Species: Homo sapiens
Database: Harmonizome dataset ChEA Transcription Factor Targets
Description: forkhead box P1. This gene belongs to subfamily P of the forkhead box (FOX) transcription factor family. Forkhead box transcription factors play important roles in the regulation of tissue- and cell type-specific gene transcription during both development and adulthood. Forkhead box P1 protein contains both DNA-binding- and protein-protein binding-domains. This gene may act as a tumor suppressor as it is lost in several tumor types and maps to a chromosomal region (3p14.1) reported to contain a tumor suppressor gene(s). Alternative splicing results in multiple transcript variants encoding different isoforms. [provided by RefSeq, Jul 2008] (NCBI Entrez Gene Database, 27086)
Link: http://www.ncbi.nlm.nih.gov/gene/27086
Set type: transcription factor
Association: target gene-transcription factor associations from low-throughput or high-throughput transcription factor functional studies
Measurement: association by data aggregation

Genes, continued:
MLXIPL, CCDC92, SPSB2, TBL1X, APP, FAM219A, FCHSD2, UNKL, VAMP2, SFXN2, AGER, XKR8, HOMEZ, NDUFC2-KCTD14, ACTB, BFAR, CSTPP1, DISP2, SLC39A1, ZDHHC5, TMBIM6, HMGCL, PIP4K2B, IPO8, PEX5,
EBF3, ACOT13, POMZP3, C3AR1, NOTCH2NLA, SEMA4C, OAT, NHLRC1, MEOX1, NMRAL1, MYO10, MYL2, MKRN2, STMP1, HERPUD2, APOO, FCGR1BP, ZBTB35, NR6A1, SEMA6A, NCR3, AAMDC, UFSP1, ADRM1, RASSF7,
EHBP1L1, NXPH3, SLAIN2, NOP2, C18orf54, CNOT3, EGLN2, WWC2, UBA3, PCBD1, BBS4, IGDCC4, ASNSD1, VAMP4, SYNC, GATAD2A, ZCCHC7, GRIA3, DTX4, GTPBP1, RCOR3, CEBPE, MARVELD3, BICDL1, LBX2,
ZNF638, KLHL7, TAB1, GFOD1, PPP5C, RPS6, DARS1, TAOK2, SAXO5, ATP5MC2, ZNF24, GPATCH1, NKIRAS2, SLC51B, ZNF747, PHGR1, ZNF782, ZWILCH, TNFAIP1, CAPRIN2, STIM1, CCNG2, WBP2, CNBD2, XRN1,
ELAC2, SPIB, SS18L2, PPM1M, TSNAXIP1, TNFSF13, NOS3, UBE2W, TFIP11, DNAJB11, RAB39A, KDM4C, CHRNG, S1PR5, UBAP2, ZNFX1, STRN3, RRH, OGFR, PRR18, ZNF329, TDP1, SPATS2, ZNF451, SH2B1,
SUGT1, MCTS2, RTN2, TIMELESS, CLCN6, CDH15, KIF22, RBBP6, MAP4K5, GCAT, RFXAP, CRABP2, HNRNPLL, WBP11, PMAIP1, VAMP8, PKN2, TUBB4B, XYLB, TRIM41, OTUD7B, UBE2D2, SINHCAF, MAP7, MRPL34,
IMPDH2, TMEM102, ZNF580, UBE3A, OPA3, C2orf68, HAPSTR1, DHTKD1, GORASP2, TMEM253, ABCA7, RBPJ, HAUS5, KCNJ14, B3GNT9, ZNF101, OPA1, SOS1, USP15, PIMREG, ZNF770, CDK8, FOXP1, SEC62, GPT2,
ATP8B3, ADGRG5, SPDYE6, PLVAP, SOCS3, SLC24A1, VPS13C, CUX1, CUL1, RPS3, NUP54, SCARA3, ARFIP1, PGPEP1L, HMOX2, TMEM270, SKIDA1, SHCBP1L, ATP6V1A, PSMD9, ATR, ZSWIM4, VMO1, RPS7, LSM2,
TPM4, DNAAF3, PHF3, LRBA, RPA2, H3C14, PDS5B, PGA3, NHP2, POLR3E, NFKBIB, ARHGEF1, C15orf62, PDCD6IP, BAMBI, SIAH1, TIMM9, NOP14, CRYM, CRKL, EXOSC8, EGR4, KIF26B, G3BP1, MED23,
MDC1, RHOT2, CDC42SE1, GTF2IRD2, GSX1, ZNF704, DPF1, SLC39A3, DIPK2A, AGPAT3, STAT1, HIVEP2, TFDP2, RPL13A, METTL8, GARNL3, CNTFR, PSMC3, PKMYT1, CIRBP, LYRM9, FOXJ3, ZNF703, CSNK1A1, GNA13,
MUC1, FOXC2, TSC1, TNK2, MTSS2, TPSG1, SNRPA1, UBC, ISG20L2, SPEF1, SHLD2, MRPS2, LPIN3, MAMDC4, EXTL2, DGCR6, HNRNPF, RXFP1, TGIF1, ANKLE1, CYC1, EGFLAM, RPS3A, PSMD12, ARPC4-TTLL3,
METAP1D, ZNF3, POFUT3, PROSER1, DIAPH1, GFER, SELENOS, SNAP29, FBXO15, GABBR2, GADD45B, CAPN12, CENPT, DCST2, SPAG4, GRK5, ANKRD34A, CALB2, C10orf88, TKFC, TMC7, RTN4R, CKS2, ANAPC10, CHCHD1,
DCAF13, MYCBP2, AKIRIN1, TADA2B, NBPF14, GABPA, SAT1, TBCB, GALK2, LINC02875, ID3, SLC16A10, SBK1, UCN2, LIN7B, LMBRD2, CHST11, SPEM2, CPNE4, DNAJB12, SEMA4A, LRRC45, RNASE1, DTWD1, DEFA1,
MSRB1, LRRC28, DCAF6, CUL3, CYTH2, PLCB2, TTC21B, PNN, SOX18, H2BC8, TPRG1L, TFAP2C, GPAM, ENTPD8, ADAT3, CARMIL1, LRRC37B, EVI5L, CEP170, AKT3, CTXN1, VANGL2, NUF2, ZFTA, SLC39A7,
NRTN, SUPT3H, TUT1, ARRDC2, NDUFS7, SKP2, CDC37, PSMB7, TRIR, CFAP57, AUTS2, ATAD2B, ACSS2, PCLAF, SPIDR, HPS4, SLC35D4, PSMD1, LSG1, LPXN, EPHB4, FNDC8, TNR, ALDH3B1, SERPINB8,
PPP1R1B, MED12L, SARDH, DLX1, STK25, GJC2, UNC79, ZNF326, VSIG2, SH3GLB1, RNF208, RPL3, ADRA1D, TRMT61B, MESP1, GNPTAB, EIF1AX, ZNF347, RANBP9, BIRC7, MZF1, CBLN3, APOA4, CCDC106, ZSWIM8,
CLCNKB, ARMC12, RSPH14, HSD17B8, TFAP2A, OAZ2, N4BP2L2, BPTF, HMX2, DSTN, SH3GLB2, LEMD2, ERBB3, SCN4B, DGCR8, ADAM15, CBX2, ELN, TMEM177, ELOVL3, ID2, PCOTH, IHH, FAM162A, FAM217B,
CMTR1, METTL17, TBL3, SECISBP2, CHTF8, UBAC1, EEPD1, SRM, SMAD4, HSPA1A, SETDB2, SYNM, LUC7L2, PTPRU, RPTN, IGF2BP3, GMPR2, TSSK4, PRKAG1, CEP120, OTUD6B, CALM2, PER1, COPS2, RRP1B,
RHOC, MDM2, NDUFAB1, NXF1, EFHC1, GEMIN4, DESI2, CCDC14, SLC25A47, DDX59, RIPK2, S100A1, SULT1A3, U2AF2, ADCK5, RBM17, MTERF1, RBFOX2, GABPB2, EDEM2, TAOK1, SLC39A9, TSSK6, SETD3, EVPL,
CDC42EP4, YJEFN3, MEST, PTPMT1, ATF6B, NRGN, KLF6, UNC93B1, LIN28A, EXOSC6, MIR1915HG, BABAM1, C1QTNF6, KHK, SETD1B, YPEL4, CAV3, TNNT1, TTC27, EIF4G3, DEFB103B, SOX4, IFFO1, PCBP4, H4C14,
ATP2A1, RUSC1-AS1, LRRC23, RSF1, SLX1A, ACAA1, DHX35, TSKU, MGRN1, KCTD2, MYL5, SOX13, LSMEM2, FPGS, NGRN, NPW, MRPL55, GET3, MIMS1, PPFIA3, METTL16, ATP5PF, HASPIN, TBX2, RAB13,
ALKBH3, YWHAE, DGKZ, MYADM, RNF44, RPL8, SQSTM1, HCN1, UBP1, EFCAB11, SRCIN1, BCKDK, SLC38A2, MAP3K4, CEP290, RAD51B, MIMS2, PRELP, RMND5B, MLST8, SH2B3, EIF2B1, CACNA1C, DDX51, RPS11,
BCL6, CNOT8, CLU, FANCG, MIDN, EID2, CLDN2, HSPB7, B3GLCT, SRF, VPS18, MRPL52, DEDD, SYCP2, DHX16, HS3ST2, PRPF40B, TMEM63A, TTLL10, TTLL12, LTBP3, DUSP11, DDIT4, CLEC18C, MYD88,
OMA1, TMEM106B, C9orf50, TMEM223, NEU1, ZZEF1, OST4, URM1, ATP5MGL, IRF2BP1, SPPL2B, CAMLG, GOLGA6L10, CNST, OXTR, ARL6IP4, ZNF707, CNGA3, DCXR, PSMD6, XRCC1, PSMD11, GCLC, RAP1GAP, ALCAM,
TSSK2, DRG1, CDC14A, TMCC2, PHPT1, CHD4, WNT4, IFT56, LSM12, RDH8, H1-3, COL13A1, RRP9, SNX17, UBXN2A, KRTAP13-1, HIBADH, RGS6, TCHP, ANKRD23, GARS1, HOXC6, TLCD1, H3C4, THYN1,
FAM3C, EP400, RUSF1, DLL4, EPB41L4B, WDR47, GNG13, ANKK1, RTEL1, DHX8, DDX39A, PACS2, HNF4A, MLN, ZNF484, NKTR, PTCH1, CDRT15P3, HRAS, CLK2, PTPN6, PRMT2IP, DLL3, CCDC78, LMO1,
HOXC5, KDM6B, TGFA, NFKB2, CCDC28A, ARFGEF2, POLA1, KDM2A, SUSD6, CLEC18B, AMOTL2, GATA3, H4C1, DRC2, PHLPP1, SPOCD1, ZNF576, GLTP, DMPK, PLCXD1, SHARPIN, C2CD4A, H4C15, ARID3B, PICALM,
RMDN3, ZFP90, KCNH1, BRME1, THRSP, GPR137, STK10, DENND10, METTL5, USP53, EARS2, APC2, RLF, CHPF, CC2D1B, UTP3, PEBP4, SIRT2, ELP5, EVX1, RIN1, AHCTF1, PRRT3, PTBP3, TRAF4,
SMAD5, BFSP1, SCAMP4, CBR4, PA2G4, LONRF1, PLLP, DLK2, PRR7, APPL2, KRTAP5-6, FAM151B, CCDC140, RPP14, MAP2K1, PRR3, ANKRD10, GINM1, USP45, RHOT1, SVIL, B3GALNT2, ASXL1, PDLIM2, TATDN3,
RNF39, RBBP7, CC2D1A, ACBD4, ZFPM1, CEBPA, DCTPP1, GAREM1, IQCN, ARHGEF11, ZBTB33, PPP1R18, SERINC5, MAT2B, ALOX12B, SLC12A6, LOXL1, PCSK2, GLTPD2, FAM131C, SLC7A5, TMSB10, PPA1, RTN3, LBX1,
GCHFR, VPS36, KDM1B, PATL2, AURKB, GRK2, TYW1B, EFNB2, RBM45, C8orf58, DKK1, RPLP1, HSP90AA1, DCAF8L1, MPLKIP, IZUMO4, ALG3, SUV39H2, SCGB1C1, TMEM59L, CCDC116, CSDC2, RIMBP3C, PAQR3, ZNF146,
RPAIN, YIF1B, SF3A1, ACTR1A, ABCB6, KLHL22, MAP1A, PARP3, EPOP, PTOV1, DCTN5, SPRED3, DNAH10, POLH, CFL1, PTPRK, GPR162, FRAT2, NEDD8-MDP1, B3GAT2, PCNA, SLC39A13, HPD, SLC75A1, NQO2,
ZDHHC8, PABPC1, NOC3L, ABHD11, PCGF1, HTR5A, SLC43A1, SAPCD2, ALMS1, SPATA18, CYP11A1, HEBP2, SLC26A8, CSMD2, TSPAN10, SUFU, LETM2, PTPN4, LARP4, SAFB, S100A2, AHDC1, CYP27B1, EEF1A1, ZFP14,
TTLL13, GADD45G, BTBD7, GLI1, RNF126, UBE2E2, ZDHHC1, HSPB1, FRMPD1, DNAL1, ZMYM5, MRPL23, CHRD, C12orf60, NTSR2, TFPT, STARD10, NEDD8, KCNH2, RNF125, PEDS1, RYR2, SRSF7, AKAP1, PYCR3,
MAP2K3, AIPL1, OPTC, CALML6, POMK, TMEM175, UBXN11, NTN3, HCN2, SMUG1, LMX1B, THOC6, GJB7, NAA10, PPP1R11, TARS3, EIF2S1, TLCD5, SMG8, COL6A3, SUMF2, ATP6V1C1, ARTN, TBX6, RTN4RL1,
MAF1, LLGL2, ZFYVE26, CALCOCO1, ACY1, EPRS1, CPN2, PLPP2, ARL6IP5, EIF4EBP3, SLC19A2, SLC44A4, HECTD1, SELENOM, TMEM203, CHRDL2, AKAP5, GPD1, SNRPD1, TRAPPC8, NCAPG2, DHRS3, ZNF554, ZSWIM7, ZNF768,
ZNF575, ATP6V1E1, EPO, OTX2, RIPOR1, PKIB, SULT1A4, AASDH, CDIPT, NRP2, BLOC1S5, ZFTRAF1, HBP1, ZMIZ1, BARHL2, MIS12, PALB2, H3C15, POLR2I, MTFP1, CLCN3, TPMT, GEMIN5, ADM, ARMC5,
ZNF664-RFLNA, NUS1, SLC25A40, C19orf73, CCDC157, EIF4A2, PEDS1-UBE2V1, FOXD1, DERL2, GPS2, PARP1, NAA40, UBR5, TUBB, EEA1, RNF214, UBQLN4, ATG16L2, ERI1, DYNLT4, PCMTD1, EIF1AD, DDX46, DEFA3, H1-0,
FBXO42, RBIS, CFAP65, TMEM88, ADHFE1, ESAM, FBXO6, TRADD, DDX41, DPYSL5, PSMD8, SLC6A5, MTSS1, SLC6A6, UST, SNX32, RHOG, DHX34, BORCS6, ACOX3, CEP63, FBXW2, JOSD1, KAT6B, RIOX1,
RGS14, CBLL1, UTP4, AGO1, TRIL, ADAP2, ZHX1, FGF18, SMCO3, NRDE2, GYS1, VDR, ITGA4, MYBPC2, C12orf57, ZNF608, ATN1, IGFBP7, TMEM52, KANSL3, MGAT5B, TSR1, CIAO2A, CYB5D1, SPATA20,
EEF1B2, ZNF18, CLDN6, SNRNP70, FZD2, KAT14, DERL3, FRAT1, TRIM46, RAB17, HNRNPU, DNAJC16, ZNF432, RPAP2, RUFY1, HMGB2, RCC2, RIPPLY3, ZNF518B, BCL9L, ZNHIT3, GAS1, GTF2H3, NAA15, TMED2,
UTP15, TRAM1, NME1-NME2, EPS8, PPP1R15B, H2AC4, HPF1, DLG4, LRP12, ZNRD2, THRAP3, CDK3, VAT1, PLCD3, SEZ6L2, ODAD1, NSD3, ETHE1, ZNF296, ZNF436, ZFHX4, ZFAND6, CHMP4B, LILRA6, RSPO3,
SLC18B1, RNF103, ZKSCAN5, PDE1B, FOXL1, CNOT10, TPST1, YTHDF1, STRA6, ABCA5, HNRNPH3, RPL36AL, ALLC, SYNGAP1, ENOX2, EXT2, ABHD18, MORN3, DALRD3, BSG, RFK, ATF4, ADD1, RHBG, ANGPTL5,
COPS7A, UBE3D, TMEM44, RPS26, DEFA1B, TMC1, FAM8A1, SLC34A1, FYCO1, PAFAH2, KREMEN2, ZNF706, TAT, CPT1C, DDB1, CNIH1, CAPN14, STAG2, NOC4L, LBR, COPG2, CNKSR3, DYNLL1, RAB30, FGD6,
IRF3, GBF1, BCL11B, TMEM205, NOLC1, C17orf100, RC3H2, STAU2, KRAS, SMDT1, CNKSR2, CYB5R3, API5, SIVA1, USP8, NAE1, EIF3J, CCDC24, TP53BP1, INHBC, FCHO2, HP1BP3, NRIP2, TMEM86B, EXD3,
TIFAB, CRBN, ZBTB4, ATP1A2, BRI3, PDXP, SEC22B, MAST1, SNX22, DCAF10, OTOS, AK9, KIF1B, PDE4DIP, PXMP4, SIX2, COQ4, ANAPC13, NT5C2, PLEKHG4, IFRD2, SIRT1, RPL18, GPN3, ERCC1,
N4BP1, NIT1, NPDC1, DCAF17, MGARP, POP7, FAM53C, B3GNT1, CAB39, U2SURP, ZNF286A, SYVN1, MYBPC3, CHMP1B, SGPL1, MED31, BTG1, IL11RA, DHX32, EXOC2, HERC3, MAD2L1BP, ZFYVE19, CLPS, SCN2B,
HES1, RAX, PRKACA, GOLGA1, PHB1, EXD2, DHX40, TCF7L1, COX19, TMEM41B, ATP5MC1, CELSR2, RHPN2, RAD52, PIERCE1, UBXN6, SIRT4, LRRC8A, CYP2F1, PRSS57, SARS1, CPT1A, FBXO2, APOL2, GALNT11,
RPL24, MAPT, CKMT1A, SRRD, POLR2L, CD52, DUSP16, ANKRD35, PHC2, REV1, WDR59, PMP22, TOX4, CADM3, WRAP53, RPS13, CNTNAP2, MYL12A, CDH24, GSTP1, FXYD3, NUDT4, CHMP6, NCR2, FAU,
TOP1, MAN1B1, ALKBH4, SLC39A11, RAB25, IFITM2, LHFPL5, INSIG2, GAK, CHRNA2, MYOM2, DNAAF2, DIRAS1, EIF4B, HSP90AB1, FADS1, ELOVL6, WDR4, FBXL18, PINX1, SKIC2, CACNG3, RUNDC1, COPZ2, SKAP2,
LTC4S, TMEM179B, SNAPC4, UNC45A, QKI, COQ7, TRAPPC3, PCNX1, NIFK, GSE1, UGCG, RPL36, UNC5CL, EFNA5, JUN, ZW10, NTAQ1, NEUROG2, ZCCHC4, CDK9, ALOXE3, TRAPPC4, PMEPA1, FGF11, MKRN1,
RARA, WDR73, TLR5, HNRNPD, TNFRSF12A, PMPCA, SACM1L, DNAJC6, SMIM14, YBX2, AP3M2, THAP5, METTL27, MORF4L1, RIOK3, ZMPSTE24, GSS, PLEKHH3, PSMG3, PPY, DENND6B, CEBPB, RAB14, SNAPC2, KASH5,
TBC1D4, NDUFV2, LRFN3, EIF2B4, ELOF1, CHPF2, PAX3, SRR, RIMBP3B, SERPINB6, WDFY2, FAXDC2, LMNB2, TIMM21, RRP15, ZNF219, DEFB4A, SQLE, BTBD19, EML2, RASSF4, MEPCE, GNG3, CHCHD3, KLHL12,
ERH, APOA1, IRX1, ADM5, ELANE, SLC30A5, SF3B5, SLC25A15, FADS2, NUTM1, CCPG1, PRR14L, CRB2, RHOF, TMEM17, BCL2L2-PABPN1, MPHOSPH6, SCARF1, ABCF2, DIMT1, PRPF31, MAML3, ACVR1B, BCL2L12, P2RX1,
GSDMB, MRPL44, BBS9, EFCAB9, MGAT2, CORO6, PCBD2, MCM4, ATPAF2, FAM199X, CLIC1, NBPF15, DYNC2I2, IFITM1, FANCB, SLC66A1, SF3B2, SNX1, GNL1, B4GALT7, ZSCAN25, INHBA, PCDHGB7, PURA, PACS1,
MATN2, PKM, NOTUM, SLC25A51, RSPH9, METTL1, SLC7A4, GNAI2, LDLR, STAG1, PML, ZNF311, ARRB1, C1orf52, AP5S1, RIMKLA, COMMD2, MSANTD3, MSC, BCL11A, LTB, NAA60, TBC1D24, HSD11B2, COX6A1,
ARRDC3, PCDHAC1, RMDN1, GAP43, FIRRM, DCANP1, EXOC7, DPH2, AIFM2, H2AC19, HDGF, KLHDC7B, ETFDH, SOX12, RBM34, ASF1B, LIX1L, ABCE1, ANXA11, HDGFL2, STIM2, SLC37A4, ERO1B, ASGR2, AGPAT1,
ERBIN, ATP5MJ, TGFBR1, MYO1D, RAB3D, ATMIN, SLC34A3, HACD3, ZNF341, PPARD, ERG28, FBXO9, COMT, PSAT1, CDC25B, SLITRK3, PGBDF, EPHA3, TRIM37, BRIX1, ZC3H10, TCP1, NPEPPS, TSLIG3B, RCBTB2,
RNPS1, VCF1, IFT46, GINS1, TMEM150A, COX8C, SP5, SF3A3, CILP2, DOK2, SLC27A4, ATG2B, DUOXA2, NAP1L1, CATSPERG, RPS9, MRPL39, GLT8D2, TPM1, FAM89B, TREH, ARHGAP26, CTU1, IQGAP2, ACLY,
HABP4, MYH7B, TNIP1, CA11, GSPT1, TMEM87A, NPAS4, STRA13, C5AR2, PRKAB2, ZFYVE28, GIGYF1, SPACDR, TM2D2, LOC728392, MRGBP, ISLR2, MRFAP1, TRMT44, LAP3, CMC1, FAM43A, ASPH, GGNBP2, VIRMA,
METTL2B, F3, PDLIM5, TRIM28, TPI1, EMC7, HMGN2, CORO1A, BHLHE40, MOGAT3, LDB2, TMED9, AP3B1, FMR1, FOXG1, ATXN7L3, TH, USPL1, MLF2, FUBP1, LDHA, PLD2, ENPP7, GLRX2, RAI1,
ROPN1, LOC100132146, DNMT3B, CFAP97, TALDO1, DMRTB1, MAK16, CUL9, CDS2, RUSC1, BANP, RAB1B, MIX23, GABRA5, SHC4, CNTNAP1, EFEMP2, NUDT17, CTSW, ELOVL5, CFAP184, MEGF8, PABPN1, ZNHIT1, DEPDC1B,
IDH3A, RPS2, WDR55, PGP, DQX1, SLC2A4, CLIP2, LRRN4CL, LOC653486, INPP5J, YDJC, PTPRH, CFAP298, FIBP, TADA1, SYNGR3, SDR39U1, GPAT2, DET1, DCTN3, JPH4, EFR3B, PFKFB3, C1orf94, NEUROD2,
TMEM97, TRAF7, MAP1LC3B, RFFL, RABL2A, NDUFS1, C20orf144, HAPLN3, C20orf202, CXCL12, SLC71A2, TUT7, ZNF282, MAX, MSANTD3-TMEFF1, AP1G2, DAZAP1, TRAPPC9, LPIN2, DND1, FOS, GDF7, HAAO, RUMY2, TBC1D19,
NME2, EIF4H, KIZ, METTL18, ALG14, CDX2, SDHB, SBF2, CLUL1, TBC1D22A, TTC39B, FAR1, TSEN2, GHR, SEPSECS, KIF2A, KCNRG, AXIN2, ZBTB11, KLLN, MED21, ZXDC, CLEC16A, SRL, DUSP10,
ZNF335, MTX2, PLPPR2, FBXO44, IQSEC3, RABAC1, CCDC159, FKBP4, AKT1S1, PLK3, CAMKK2, CDC37L1, TPSB2, RTP3, TACR2, WWP1, HIPK3, SLTM, BMF, MMP16, TIMM13, S100A13, PLEKHA5, CIMIP2A, SIDT2,
WASL, CLN5, MRPS15, PRKAB1, CHIC2, APBB3, PEX11G, TP53I3, TSKS, RAB34, TRIP4, SLC9A1, TBC1D14, KLRG2, MND1, NOL11, DAPK3, SLC25A19, SLC35A4, DNAI4, MTHFR, ABCA3, SYCE3, TNFRSF14, CHTOP,
GLIS2, KAZALD1, AKR7A2, FSTL3, GDF15, CLEC3B, TACC2, ACTL10, MED4, PDSS2, CUTA, NGLY1, NEDD9, GRIN1, SLC60A2, KIF12, ZNF771, DRG2, NMB, CEP250, PIAS3, SDF2L1, CRYBA2, A2ML1, AJUBA,
NPM1, CHMP7, UBE2L3, NELFE, KYAT1, AKR1B15, ASPSCR1, GAMT, GJB5, INAFM1, LHFPL7, HPCA, ZFP36L2, USP39, ASGR1, CXCL2, SLC7A14, CASP8AP2, ARL4A, DDA1, MLLT11, PHF1, SUCLA2, OLFML2A, NSMCE3,
DCAF5, DNAJB2, CEP126, GTF2H4, SNX3, PTGDR2, NDUFA6, HSD11B1L, GNB3, AUH, CYP20A1, PAOX, VPS72, PDK1, GLT1D1, YY1, MTG1, ABHD16A, NUDT8, MAP7D1, GPX4, CENPV, LARP7, LIMA1, SMC3,
HIC1, DCST1, PLXNB2, CHD9, NCSTN, NPTN, SLC17A9, SLC7A7, TRUB2, ABHD13, MRPL49, RO60, CDC50A, DENND4A, RAB26, FKBP10, JUP, SIGMAR1, TARS1, CCNL1, ST3GAL2, MTX1, ZIK1, JADE1, NEUROG3,
SOAT1, TTLL6, PDIK1L, KDM5B, TTLL4, KLHL15, THEM6, B4GALT5, CLTC, DSCC1, SAMD14, ANAPC2, HDAC3, POP5, TMEM170A, PYROXD1, SCAF11, CSTB, MACIR, ZNF746, FGF9, SPRYD4, ETFBKMT, BARHL1, DNAJC10,
MFGE8, MCCD1, STUM, FAM227B, KIFC1, CETN1, ZMYND19, RAD1, PARP16, SYNRG, PRELID2, GARIN4, GPSM3, WDR31, CBX8, THBS3, KLHL4, DAB2, FAHD2B, TNNI3, CELSR3, ANKAR, TRIP6, PLA2G15, ITFG2,
PDXK, TBC1D23, PRLHR, CADM1, DDX18, MFSD8, P3H2, DAG1, SZRD1, FMO5, STYX, TOR1AIP1, SIK2, CHRFAM7A, STX18, ZNF181, MMP25, MRPL18, BTBD18, TPH2
